Disease: multiple mitochondrial dysfunctions syndrome 1
Species: Drosophila melanogaster
Database: Alliance of Genome Resources disease annotations
Description: A multiple mitochondrial dysfunctions syndrome that is characterized by weakness, respiratory failure, lack of neurologic development, lactic acidosis, and early death, and has material basis in autosomal recessive inheritance of homozygous or compound heterozygous mutation in the NFU1 iron-sulfur cluster scaffold gene on chromosome 2p13.
Identifier: DOID:0080133
Synonyms: MMDS1; NFU1 deficiency; NFU1-related condition
Parent terms: is a autosomal recessive disease; is a multiple mitochondrial dysfunctions syndrome
Evidence codes: IEA electronic annotation

Associated genes (3):
- CG32857 (uncharacterized protein): implicated via orthology, IEA based on NFU1 (Hsa), NFU1 (Sce), nfu-1 (Cel)
- CG32500 (uncharacterized protein): implicated via orthology, IEA based on NFU1 (Hsa), NFU1 (Sce), nfu-1 (Cel)
- CG33502 (uncharacterized protein): implicated via orthology, IEA based on NFU1 (Hsa), NFU1 (Sce), nfu-1 (Cel)
